Hereditary Breast and Ovarian Cancer Syndrome
Homo sapiens, Enrichr library Elsevier Pathway Collection

Set type: genes taking part in a curated pathway
Resource: http://www.transgene.ru/disease-pathways/

Genes (32):
BARD1 BRCA1 BRCA2 BRIP1 CREB1 CREBBP EP300 ESR1 FOS JUN KAT2A KAT2B MLH1 MRE11 MSH2 MSH3 MSH6 MYC MYSM1 NBN NCOA1 NCOA3 PALB2 PARP1 PARP2
RAD50 RAD51 SIRT1 SP1 TADA2A TADA3 TP53
